Organism: Homo sapiens
Source: Harmonizome dataset ENCODE Transcription Factor Binding Site Profiles (part 2 of 2)
Set type: transcription factor binding site profile
Association: gene-transcription factor binding site profile associations by binding of transcription factor near transcription start site of gene in cell line
Measurement: transcription factor DNA-binding by ChIP-seq

Genes, continued:
MXI1, MIR4257, OSGEPL1, CCDC51, IL1R1, TSFM, PRKCI, ZBED8L, CYB561A3, CNOT11, THADA, LIN9, VAMP8, RBSN, AGFG1, LINC00862, HK2, RAD51, DHPS, HEATR5B, LMCD1, BUB1B, GMPPB, EPM2AIP1, CKS2,
RPS26, CNPY2, COQ9, BAG2, ZNF655, GPC6, TCF25, ZNF516, TMEM214, NHLRC1, CWC22, MIR7-3HG, GCKR, KLC2, HNRNPUL2-BSCL2, NDUFA2, SOWAHC, LONRF1, PPME1, MDM2, TXLNA, GADD45B, SELENOT, RAD23A, PTMA,
MPHOSPH10, YWHAQ, NFATC4, COPB1, TARBP2, MAMSTR, MFAP3, METTL4, NKX2-1, LGR4, RRM1, NDUFA3, CCDC85C, TMEM37, HELZ2, UNC13D, VEZF1, CLU, NFE2L1, UPF1, AGBL5, APOA5, ZNF260, ABCD3, NSRP1,
RAPGEF6, UFC1, ERN1, PSMB2, PMPCA, NUDT8, DEPP1, TRIM25, STK40, BANP, DHRS4L1, MSL2, AGA, ZNF653, ZNF767P, SF3B3, TRIM65, SDHAF4, ORMDL3, DZANK1, PWP2, NANP, H6PD, ENTPD4, NFS1,
EAPP, RMDN3, PCMTD1, MCM3AP, RDH14, GOLGA4, ARFGEF2, DHRS3, EXD1, RPS25, CFAP97D1, SNORA71E, ANKRD13C, BMPR2, GATA4, ZNF740, MRPL13, SRARP, TPI1P2, CLHC1, PIGV, SNORD45C, CDC5L, TCEA2, GGCX,
SPICE1, CCDC77, NFRKB, LAMB2, C6orf120, ZNF613, WDR75, ZMAT3, PTP4A2, KLHL22, PPP1R3E, DYNLT1, RPRD1B, NAA20, ETNK1, NFYC, AOC4P, LOC100288842, BRD3, PKIB, ANXA4, TRMT5, CENPS-CORT, PHGDH, SCD,
PDCD5, MRPL12, KRI1, EIF1, NT5C3A, MRPL33, REEP3, CENPW, SLC25A42, CDC27, PPP4C, SNORA4, HPS5, MCRS1, ABHD1, SPRYD4, RNFT1, TRAF7, THPO, RPS14, RMDN1, ID3, RABGEF1, TNFRSF10D, PLEKHM3,
MOGAT3, FAM174C, CAPN11, MAPDA, RXFP4, SNORD54, SNORD57, SURF4, SLC38A12, TBCD, VPS16, PTPRK, DNAJA2, ZNF76, VMP1, LOC100131496, JUND, PLEKHG4, BLTP3A, MOV10, VAMP5, PCSK9, CCT2, MIR1229, SDR39U1,
CIB1, ISOC1, KMT2D, NEK8, FGL1, SLC39A1, MIR3178, TRA2B, SLC25A10, TRMO, ALKBH2, SKA2, SNORA48, PLLP, TSC2, ACBD5, ADAM15, CHAC2, DCLRE1A, TMX3, VTRNA1-2, ERCC6L2, USP15, MIR3677, CTDNEP1,
ARID1A, CCDC85B, NXT2, PLOD3, CNOT9, NUP133, RANBP2, VSNL1, WDSUB1, ELP3, RNU11, ARHGDIA, PTRH2, CHRD, CENPU, ACY1, MFAP1, PDS5A, CRCP, PDXP, ATP5F1E, MIR632, ING4, AOPEP, MRPL54,
ZNF384, SEMA4G, MT2A, SNORA13, SMARCC1, MAP1LC3B, TIPARP-AS1, ZNF263, PXT1, SERPINA6, TTC21B, SNORD49A, EDEM2, POLE4, ALB, RBM39, POLR3E, ASXL1, SNORA18, CAGE1, ATG5, CPVL, TAS1R1, FKBP9, DAP3,
MIR611, TTC9C, ZNF436, SASS6, HDHD2, NUFIP2, PREP, AP4B1, IVNS1ABP, TBCK, MED31, SIKE1, SNAI1, UEVLD, SNORD26, XPO1, ADRM1, KRABD5, PATZ1, NOSIP, IWS1, MTIF2, C17orf58, CHMP4B, SP110,
MYADM, SERINC5, KPNA5, SIL1, GABPB1-IT1, LOC81691, MIR3131, PAQR4, RTEL1, KIAA1958, BBS10, TIGD1, EXTL2, ERLIN1, ZBTB11, FUBP1, ALG14, LZTS2, HSPB9, ST3GAL2, PMF1-BGLAP, LYZ, MRI1, PKDCC, NABP1,
MTERF1, TGFBR2, MRPL43, CHDH, PLA2G15, PPP3CB, MIR3193, DXO, SRCAP, HIGD2A, KIAA0319L, RNF216, CENPN, MRPL47, RBM34, SLC35H1, SLC7A5, CCDC34, DEMA1, AURKA, ASXL2, COG8, MPC1, PANK2, CYCS,
RPTOR, VPS45, RAB11FIP1, NUDT5, INTS2, SCAND3, UBQLN1, BUD13, TOP3B, RAMAC, RTTN, AAMDC, RBM15B, MRTO4, NECAP2, GEMIN6, H2BC8, PARK7, LSM14A, TIMM8B, CENPA, RUNDC1, RNF185, NAT8, TMEM14C,
APOE, SCAF1, RPS27A, ZFP91, TUBGCP3, DDB2, ACADVL, STX16-NPEPL1, METTL2A, DPM1, CARD8, MYL6, LOC100294362, CRTC2, NCOR1, SAV1, IGDCC3, PTCD3, CZIB, CUL2, RNF144B, FDPS, COX19, TSNAX-DISC1, HSPE1,
TMA16, EXOSC1, FTCDNL1, UQCC5, ETFB, NARF, PCLAF, BIRC6, MTHFD2L, TOP1MT, CUEDC1, DFFA, TUFT1, GDPGP1, IPO8, DNAJC30, TYMS, SIN3A, KIF3B, LOC100507217, FANCL, COPB2, CHST12, SNHG6, GCHFR,
CCNC, KBTBD6, RHOB, AKIRIN1, SLC50A1, RPN2, ESR2, ZNF518A, PPP1CC, FKBPL, CLASP1, ZNF710, ARID1B, TPGS1, TMEM198, RANBP1, PA2G4, ZMYND8, TEKTIP1, MRPL23-AS1, HINFP, MBTD1, NOB1, BACE1, DDX19A,
RBL1, LARS1, PPCS, UQCC6, UTP14A, A2M, STRADA, ZMPSTE24, TUBGCP5, ZNF513, COQ7, EEF1B2, LOC653486, ZDHHC4, OXSM, UBE2W, ZNF776, MED11, SPAG4, OSBPL6, GTF3C2, LINC01547, ZNF768, ITPR2, PIKFYVE,
PRH1-PRR4, ERP29, ESRP2, CDK5RAP1, RDH10, GALE, RPUSD3, CIDECP1, CPT2, MIX23, NOL12, FHOD1, EZH1, UBE2Q1, REV1, MRPS9, GPN1, FNDC4, CCDC86, MCCC1, SEC31A, TMEM219, HNF1A, TBX6, ACD,
SNORA3B, MRPL52, PPP1R9B, CAB39L, ZFP36L1, BIVM, DNAJB4, POLR1C, CCNF, TIMELESS, PPP1R7, RSAD1, WIPI1, ZNF142, TBPL1, AIDA, PTPN18, SESTD1, CPNE1, MIR320A, MLLT1, CRPPA, SPNS1, DNAJC8, LINC00339,
GTF2E1, CAP1, TBP, GTPBP2, CLEC16A, GPBP1, ASB16-AS1, LTA4H, SLC3A2, PSMA3-AS1, ABCA5, C3orf38, CALM2, AFG2A, ZNF426, STRA13, SNORA33, PCMT1, H4C2, ARMC6, KMT2E, TAMM41, HCRT, H2AC20, SEH1L,
MOGAT1, LOC100288846, FANCD2, SCFD1, ARFRP1, TGIF2-RAB5IF, SLC9A1, VTRNA1-1, CCDC59, NDUFB5, ARV1, UTP14C, IFT46, LTV1, ZRANB3, ATG13, TAF1C, H2AC15, LOC284950, BORCS8, KIF2C, COG7, THOC5, STARD9, SYS1-DBNDD2,
TNS1, TGFA, GCNT2, ORC6, MYADML2, PLEKHB2, UGT2A3, MDH1B, WAPL, MSH4, CSDE1, ARSB, SPRYD7, PTRHD1, SMC3, BROX, H1-10, NUP88, MCCD1, AAK1, GATC, CREBL2, PGAM1, PCCB, FEM1B,
LOC391322, SACK1G, SNX17, SH2B1, GLS, IMP4, CTXN1, THAP11, BAIAP2, HELQ, RPL37A, PNPLA3, SNORD78, NDUFS3, LLGL1, SPAG16, EMP2, MFSD8, CARMIL2, PIK3R3, RHOA, ZFC3H1, SLC38A1, IDE, ZNF546,
ID2, S100A13, POLE2, SMARCA5, SERTAD2, MAT2A, DEK, VDAC1, TMEM179B, TOM1, DECR1, TBK1, DNAJC14, RILPL1, SCARNA2, PITX2, RSPH3, EIF3J, ATG12, PRCP, EOGT, PRMT7, SP2, ZNF747, SLC22A31,
NOXO1, FBXL17, SPR, IFT172, TAF1D, CRTC1, MRPL53, H2AC6, NUP37, IHH, LDLRAD1, PRKRA, SH2D5, OXA1L, HIRA, NDUFB7, LOC400548, SPCS1, TBL1XR1, NINL, USF1, PAGR1, PROZ, CHAF1A, CGGBP1,
BAG4, MIR1304, NDUFAF7, P2RY11, DNMT3A, ZC3H14, ZNF764, KANSL2, CBX3, MYDGF, ROMO1, TMEM97, CWF19L2, ACSL3, TFRC, WBP1L, TMEM268, MIR3190, SMG1, XXYLT1, NUDCD1, MRPS21, ACIN1, FANCF, H1-2,
JPT1, NHLRC2, TNFRSF6B, ZCCHC3, H3-3B, NEK9, C11orf58, SNORD2, MRPS33, SNTB1, FADS1, WDFY1, EGLN2, RTL10, PROX1, ANP32E, RBM12B-AS1, ZNF638, RSL24D1, NCOA6, RALY, DHRS11, EEF1AKMT3, NOP53, FERMT1,
SNORD43, RBM14-RBM4, ALDH7A1, PRRG2, PAFAH1B2, ARF1, BCL7B, FASTKD4, AMZ2P1, STK3, EPB41L4A-AS1, COQ10A, UBOX5, JPH4, MST1, TTC27, SSR3, RPL38, MTSS2, ATP5F1B, ANKRD12, PHF12, NOCT, USP3, EPC2,
RUVBL1, WDR89, ARL8A, FOSL2, LRPPRC, HCG11, ARL6IP1, LINC00324, RAB1B, FNTA, ENTPD6, PRIM1, GSK3B, ITIH2, LOC286059, PHF5A, MIRLET7I, FDXACB1, TMBIM4, L2HGDH, TM4SF1, H3C4, ARMC5, ILF3, UQCC4,
RWDD1, MMS19, SMC4, KDM4B, NMT1, H3C10, SNORD42A, NARS1, CDCA7, MIR4761, TTC32, CCDC88A, PITX1, LOC100507053, H4C8, ZNF165, SLC2A4RG, SREBF1, STXBP2, HSPA4L, NAB1, ANKRD13D, RUSF1, KLHDC3, TRAF4,
GTSE1, YEATS4, COL20A1, ZBTB21, AKT1, TOMM34, MIR3184, TRPC4AP, REXO4, NR0B2, VPS33A, CLUH, COQ3, CCDC170, MIR3191, USP18, SNORD33, TRMT1, ZBTB7B, MGAT2, C10orf88, SLC35B2, NOP16, PSMB5, SF3B6,
NEDD4L, NOL8, ZNF408, RHOG, TIPARP, MSL1, SCAMP3, CC2D1A, ADGRG3, COX5B, RPS27, USP48, FBXW4, USP10, LOC728752, TCAIM, CDK5RAP2, SPAST, PMS1, SNORD76, CCDC138, MED20, DCAF11, TIAL1, KCTD5,
STIP1, LUC7L, PSMD9, ZNF184, N4BP2L2, FDX2, EED, DCAF8, ZCWPW1, NUP210, LOC339803, ZNF696, PMM2, CDK19, EIF4A1, GCN1, SLC38A6, GINS3, AMPD2, CEBPZ, G2E3, ZNF791, IK, RDX, CHGB,
SNX1, IER2, ZBTB10, ORAI3, RABGAP1, HECTD1, LEO1, AKAP8, TPRKB, ATPSCKMT, TRIP4, CIAPIN1, PEDS1, PLEKHA3, TSR1, INO80C, HNRNPDL, VPS25, IL17RB, ARFGAP2, DDX46, SLC38A2, ZNF292, RBM28, MAPK13,
COA3, MAOB, SNORD36B, ALDH1L1, AKT1S1, IDI1, UQCRQ, CHP1, SLC17A9, LOC100289511, DHRS4L2, DPAGT1, JUNB, ENDOG, CDC50A, STK16, MIR1915HG, EDEM1, NOL6, PABPC1, ATP8B3, LCMT2, ZNF343, HNRNPK, WDR4,
SNORD15A, CCS, SNORD81, HAUS4, IGHMBP2, DCAF6, TUBB3, PGAP3, SUPV3L1, CFAP210, RNF31, INAVA, SCRN2, COX16, IFT80, IKBKG, CARHSP1, TNFAIP3, C9orf163, PPP2R3C, ERRFI1, TNFSF14, GEMIN5, TBCC, MEIS1,
NDUFA6, OARD1, COX15, MTR, TAF5, UBE2M, NSUN4, GLOD4, KCTD13, LINC00574, SMARCE1, MRPS5, AOX1, TMEM169, MAPK8IP3, RMI1, MRM3, KAT2A, UTP18, TRRAP, DUSP16, PRKRIP1, DUS1L, VMAC, C1RL-AS1,
MIR324, NR1D1, PRMT2, ENKD1, JUN, XBP1, CFL2, ASTE1, LOC100133091, PUSL1, DNAJC9-AS1, POLR1A, RPS9, GFPT1, UQCRC1, LYRM4, HAGH, KLF9, EPS8, APEH, NFE2L2, TAF8, RBMS1, SNORD42B, ATF5,
VRK2, VPS72, HBQ1, ZNF780A, CHEK2, GSE1, MVD, PSME1, TMEM135, HACD2, LOC143666, FARP2, SNX14, DAGLB, KCNB1, WWP2, MRPL30, XRN1, TRIAP1, CERS6, RAB5IF, MMADHC, TMEM87B, PJVK, ZKSCAN3,
SHMT1, PEX13, ANKRD28, WDR48, HNMT, CANT1, METTL23, CD2AP, CHD8, PIP5K1A, NBAS, NHLRC3, DTYMK, GSPT1, TRAPPC4, NUP50, ZBTB2, NSD2, NINJ1, BLCAP, PSMB1, UQCC1, LIMS1, DNAJB1, DCTD,
CASP7, MCFD2, MIR1292, KIF20B, SNIP1, SNORA24, SNORD59A, DYNC1I2, CARD8-AS1, POFUT3, HAAO, MAF1, DNAJC16, CDC16, BTG1, BET1L, ETFDH, SNRNP200, TMEM51, SHC1, HAUS6, PNPO, SCFD2, PET117, RBM25,
SLC19A2, LRP6, AMN1, ASGR1, RPH3AL, TRIM15, PDK1, PHETA1, WDR83OS, RMRP, PUS1, H2BC7, SNORD10, FBXO22, CRYGC, VEGFA, FXN, MYNN, AQP11, UBE2D4, LONP1, PAH, GOLGA2, FIS1, OSER1,
NFAT5, KIF20A, ABT1, MIR4426, POLR1F, CETN3, SNX16, NKAPP1, CASP8, CCDC43, STARD7, ICE2, KCTD9, QPCTL, ACTG1, DNLZ, SNORD44, MOGAT2, PIH1D2, C2orf42, SLC35E3, LOC100132215, AJUBA, HAL, SASH1,
PHF14, EPHB4, ZC3H6, NANOS1, THOC2, ACOT13, MIR3188, SNORD86, PIM1, GRB2, GANAB, FUT5, FASTKD2, ZNF394, CD46, MATN3, NDC80, RPSA, MIR3908, ANKRD39, CA5A, SCARB1, CSPP1, ANKRD11, MEX3D,
MRPL21, LUC7L2, PPP4R3B, LEAP2, RPL31, SEC22B, SLC35B3, ZNRD2, ZNF580, DUSP22, GINS1, PTPN4, SNORD48, APOC2, ZFYVE27, CBY3, VPS35L, HUS1, SNORA31, RSF1, MIR4519, NDRG2, PRPF40B, ZNF569, ERGIC3,
TLE1, RPS24, SLC25A28, ZNF598, TSLIG3B, WDR33, MAPK6, ZUP1, CCDC163, CCDC150, EPB41L4B, YPEL2, COQ8A, RABL3, STK25, ANKRD13C-DT, PSMD14, CDK5RAP3, EFNA1, B3GALNT2, AKIRIN2, BAZ2B, RPL7L1, EIF3D, RNF213,
SLMAP, GOLT1A, CDCA3, PDF, RHBDD1, TSLIG1, ACTMAP, FAAP20, SLC22A3, TCP1, COXFA4, B3GAT3, SLC39A14, NT5DC2, PIGB, TCIM, RALGAPB, SMARCA4, RCCD1, OTUD7B, TULP3, TDP2, LAMP1, TTC13, ZNF414,
HADHA, POC1A, PTPRG, SERINC3, SETD6, GLRX, MLXIP, ATP5MC1, RRP9, CDIPT, ACTB, DEXI, DUS3L, TMEM237, SCRN3, IRF2BP1, MDH1, PPP6R1, WDR27, MTBP, SMG8, NEK2, RABEP2, LIN54, MIR3124,
ZNF34, TJP2, SCAF4, IFT70A, LRSAM1, RBM4B, RBBP5, C2orf76, BLOC1S2, ENTR1, RNF149, UCHL3, FASTKD1, MIR3153, RIC8A, UROC1, RBP5, SRRM2, ACACA, TESK1, STK4, RIOK2, LOC100630918, PTGR2, CCDC174,
TTI1, EIF4EBP3, MPPE1, TENT4B, DNAJA1, ATP6V0A1, MOB4, MARCHF9, UGT2B7, ALDH3B1, MTMR4, SHOC2, LAMTOR5, ITIH3, ORC4, EXOC5, IL4I1, CSTF1, HHEX, ERI2, MC1R, SPAG7, PSMB3, SLC17A2, MRPL20,
ARL4D, SNORA81, TIMM17A, FRAS1, MLST8, DHRS1, PARD6A, SRC, KANK1, MBLAC1, POLR2H, RPL23A, APOC1P1, LMNB1, SNORD55, SLC25A51, ARMC2, PTPN1, PNISR, UBC, ZNF460, DNAJC7, TOMM7, FBXL15, FOXJ3,
SPRTN, CLDN12, TPT1, TXN2, NSFL1C, INSIG2, C6orf62, SNORA44, INTS6, ZNF410, DGKE, TRIM47, DDX39A, MAVS, LBX2, TMEM198B, IPO13, FBXL19-AS1, C1D, RNF126, EPB41L2, ELL2, RAB5C, SUPT7L, RPL35A,
SPTY2D1, TRMT10C, GLT8D1, DDX3X, CDK6, ATP6V1G2, ZNF398, PGD, TFPI, SLC44A1, PBX3, GLB1L, FASN, EPB41L5, DGCR8, SNX6, TOMM20, ECI2, DUSP11, BRK1, RPL3, ARL6IP4, COX18, ZNF207, SNORD46,
IPO7, TASOR2, ANO8, NME4, KAAG1, DESI1, POLR1E, FCF1, NFATC3, NAB2, SDCBP2, RAB3GAP1, NAGK, RNPC3, MMD, SNRPB, DLG4, RNF8, WDR55, EFHC1, VIL1, C1orf174, C5orf22, C20orf96, RRN3P3,
ARHGAP5, CTDSP1, NECAP1, WWC2, HDAC5, KPNA7, CACYBP, RAB11A, FAM161A, WWC2-AS2, INTS1, SOX12, SF3B5, DDX21, NFX1, EXOSC5, LOC728730, CYBA, PRPF31, RPIA, ZNF205, SNHG11, NME3, GMPPA, TRMT112,
ZNF750, FASTK, UQCRB, AP5S1, RIOK1, BRD8, APMAP, CHERP, KIF6, MERTK, BRIX1, ALDH4A1, ESCO1, METTL6, MIR3175, BCKDHA, CBX1, SERPINF2, MIR3925, ZNF2, ATOSB, AGPAT5, LGI4, TMEM234, PTMS,
CPQ, ARF4, PIH1D1, DPY19L4, CD300LG, DGAT2, ADAR, HAUS8, CSKMT, LOC100133315, JADE1, C17orf75, H3C2, MIR3912, CBLL1, PNN, ABCG5, DNAJC27, MAP3K12, SLC30A6, RO60, KNTC1, DCAF7, SNORD5, CCDC38,
MICOS10, SNRNP70, RSRC2, DTL, VAMP4, FGFBP3, SEPTIN9, GPX1, METTL25, ANAPC16, PGBD2, HSD11B2, TF, PSME3, ARB2A, ZNF174, IDUA, POMK, H2BC9, HEATR1, TUBGCP4, MIDEAS, SIAH1, H2AC14, ENPP3,
SCRIB, COG4, NAT9, CCDC183, COPS7B, MFN2, ARHGAP45, SLC7A6OS, CAMK1, ZNF3, SLC16A5, EEF1G, GLE1, AP1G1, CYP20A1, TRIM44, FBXO45, FOXA2, CHMP3, HDAC1, SEPTIN10, CCNL2, SEC13, SDHAF3, CEP68,
KIF9, SPG7, WASH2P, TBX2, MRPL35, SH3BP5L, FOSL1, CDPF1, MRPL39, JKAMP, F11, CREB3L4, SNRPA, CCT5, FTSJ3, ZNF8, NSUN5, TSPEAR-AS2, VPS13B, GGPS1, AP1G2, SNORD52, AFMID, TRMU, UBR4,
EEF2, CERK, POLR2A, RPS6, MIMS2, MLLT10, ARMH3, BLOC1S1-RDH5, CILK1, SNORA50C, RTEL1-TNFRSF6B, SNORA20, SNORD24, BAG3, PRNP, SMIM14, TRAF3IP2, CIMIP5, STAT1, ATP5MF-PTCD1, ATN1, FBXO33, PHF20, HNRNPUL2, MAF,
RPAIN, TEX2, DCPH1, SNORD79, SNORA17A, NUP62, MATCAP2, ZNF446, SHLD2, GGA2, NOLC1, INO80E, SERPINA11, DDIT4, SOS1, CYREN, ORMDL1, C19orf25, NME2, TGOLN2, GALK2, PCYOX1, SOCS5, ENDOV, MIR194-2,
PBRM1, C1RL, STX10, ATAD2, NOL10, EFHD1, TLDC2, TNFRSF21, SNRPA1, SNORD25, YWHAG, TXNDC11, LIPT2, DYNLT2, SUCLG1, HIRIP3, MRPL17, KPNA3, NDRG1, SNHG20, C17orf100, VRK3, LOC643770, TMEM242, SLC51B,
TXN, WDR24, SPATA33, BYSL, SAYSD1, SLC4A2, DDX17, WNK4, PCNP, RPS2, TMF1, NOM1, PCYT2, FGFR4, NCAPH2, ENO1-AS1, METTL3, NUP153, NCAPD3, NUP107, EXOSC3, SPHK2, SNRNP35, TSGA10, HADHB,
DNAJB12, RPS12, LEMD3, AARSD1, C2orf68, ERBB2, NBR2, CENPS, SELENOP, KMT2A, ZNF280A, PDHB, SMPDL3A, CEP70, MAP2K6, SMYD5, PSMD12, SNUPN, SLC31A1, SUMO1, ZFAND2B, GANC, HNRNPUL1, TNFRSF19, TCTA,
AK3, TRAPPC8, TMEM116, MSH2, SP5, GOT2, GDF9, EEF1E1-BLOC1S5, VMO1, RRM2, MMACHC, LLGL2, NCOA3, EIF2B1, TSEN2, SPRED1, FKBP7, MIR423, EXOSC2, CCT3, DDRGK1, AGT, EIF4EBP1, FMC1, DDIAS,
CDKN2AIP, MUM1, PAQR8, WDR31, SLC6A9, PEDS1-UBE2V1, NUDT13, ZNF827, CSF3, PDCD6IP, EFTUD2, E4F1, ZNF668, SKIDA1, IREB2, VPS37C, LTAP1, C19orf53, PLXNB1, SLC7A6, SEC14L5, TMEM68, MIR484, DCTPP1, TP53INP2,
ACOX1, SPECC1L, MIR21, TRAK2, PVALEF, BPTF, GAR1, ATP1A1-AS1, GDF15, CENPO, NUDT6, CLUHP3, SNORD87, SF3B1, FDXR, ERLEC1, CDKN2C, CFAP68, MFSD11, ZNF341, FAM227B, ZNF443, GSTCD, CAAP1, DIDO1,
ZFYVE19, NRAS, INTS4, SNORA63, SNORD35A, GUSB, RETREG3, ATAD2B, USP42, BKGD, GON4L, THAP1, HNRNPL, ARFGAP1, PCNX3, CXCL17, ZNF687, MSMO1, ZNF425, TBC1D15, C11orf71, EIF4E, OTX1, PCTP, MIR549A,
HEXA, COPS4, SLC25A6, HNRNPA2B1, TYMP, LCLAT1, NUP98, TYW3, DMXL1, MIR1227, KNL1, C16orf86, DEGS1, RAP2B, CHPF, INO80B-WBP1, RPL7, ZNF69, PLEKHJ1, GASK1B, SUGT1, DHX40, GTF2H3, HSPA6, MRPL44,
HSD17B11, XRCC5, EXOC8, KAT6A, CCDC107, ITPKA, PRPF6, SNORA16A, UMPS, CLSTN3, RUSC1-AS1, DQX1, ING5, SMDT1, GOSR2, C4BPB, CIMIP6, CLN3, PRPSAP1, ADAM8, DCTN4, EPDR1, NAGLU, COA6, SUPT16H,
CD68, CUEDC2, H3C1, EXO1, ITGAV, RNF39, SLC4A3, RPA2, PRKACA, WBP2, NAGPA, RAB17, TATDN3, TMEM69, UQCR11, IER3, ELOF1, C1QBP, AXIN2, ZC3H15, APOA1, TEX14, PKMYT1, STK36, MRPL22,
GCLC, MYCBP2, NDUFAF6, CYB5D1, MIR3913-1, TNFAIP8, TRMT11, PCNA-AS1, HSPA5, SEMA4C, INSM2, ANKRD13B, TBC1D7, DLST, DAD1, SLC35D2, N4BP2, BCLAF1, SNORD110, C2orf15, PEG10, ERCC4, LRBA, GSTM3, SGK2,
ARG1, KANSL3, SNX3, MYLK-AS1, TFPT, CALM1, DDX11L2, TNPO3, PRRT2, ARHGAP42, CDKL3, CCDC9, SLC39A11, MIEN1, EIF2S2, MIR4673, CUL9, LAPTM4B, RBBP9, TMEM127, TMEM51-AS1, DNAAF19, MAP4K4, ZNF48, DUSP3,
TNPO2, ZNF512, LOC100506804, MTHFD1, TSG101, RPL35, THRB, NELFA, ZNF554, CNNM4, SOAT2, FUCA2, PPP1R27, NFKBIA, FLOT2, TOM1L1, PTPDC1, SCMH1, POLRMT, TACO1, WDR26, ELF3, CCDC148, AARS2, MIR760,
NECTIN2, PSMA5, C11ORF48, TBL1X, METTL17, HCG18, NUP54, AKTIP, TADA2A, C9orf40, EME1, WNK1, HECTD3, SAXO2, ZFYVE1, MRPS16, MGST2, CAMKK2, LRRC45, RALGPS2, SARDH, FRA10AC1, ARL6IP6, DEF6, LOC148413,
FEN1, ZNF92, RBFA, SNORD12B, DPP9, PHPT1, IFT52, NAPEPLD, CBFB, BUB1, PHIP, PDE12, RIDA, NDRG3, KIF18B, PACSIN3, CD74, DLX2, PMS2, DYNLT4, S100PBP, EIF6, RNU6ATAC, IGF2BP3, EXOC7,
CYB5R3, EIF4G1, UBA52, SERINC1, ABHD4, PRODH2, PLEKHH3, NDUFS7, ATXN2L, MYBBP1A, RPS6KB1, SPSB2, MROH8, BDNF-AS, OSGEP, D2HGDH, IDH3B, CKLF, NCAPH, RRP1B, GUSBP4, GCA, PTTG1IP, SF3A3, PHAX,
ANKHD1-EIF4EBP3, FBXO31, ERCC6L2-AS1, NKD1, ARHGEF16, MIR1539, SMAD3, HAT1, ANG, IRF9, TMEM167B, SGCE, SLC37A4, AVEN, SPATA2, HDDC3, HSPA8, SETD5, TTPAL, SAMD10, MIS12, RPL10, H2BC15, TINF2, SUDS3,
NXF1, DTWD1, CCNA2, STX16, MAGEF1, PROS1, KATNA1, DDX50, GMNN, ZKSCAN2, MTFP1, LOC644961, RPL13, BCL2L2-PABPN1, ABHD14A-ACY1, FRG1BP, RNF125, ODC1, YARS2, ASPH, DPM2, PECR, SERPINF1, PPIL1, BRAT1,
CITED2, FLVCR2, UBAP2L, TMEM14A, FAM76B, NUDT21, BANF1, ZNF23, SLC39A6, GLUD1, PPP1R21, DDAH2, MRPL10, IFITM3, FBXO48, H2AC17, ITGA6, DDC, ALG1, SIVA1, ASB3, WDR90, EXOSC6, NOP14, SCAMP4,
ATG4C, YTHDF1, DSTYK, TRIP10, H2BC21, FYRD1, KHNYN, VTRNA1-3, SLC35F5, NUP35, TMEM87A, MIR4434, LRIF1, PIP4K2B, ALDH3A2, ANAPC11, BBC3, DDX19B, MMUT, AFG3L2, CSAD, KRR1, MIR618, DRG2, CASKIN2,
CHUK, NUBP1, RNF114, TUBG1, TAF4, UTP3, LRRC57, DNAJC25-GNG10, TSPAN31, C14orf119, MIR17HG, RBM17, ZNF691, CLPTM1, MIR375, TM9SF4, CPSF1, RBM45, MARF1, C1GALT1, KIAA0753, UNC45A, TP53I3, TOMM70, ZNF490,
PSMB4, LIN7A, RPL12, KIFC3, DCAF17, RPL36, EXD2, SMG7-AS1, PSAT1, STC2, STT3B, DMTF1, MRPL24, KDELR1, GADD45A, TRMT61B, SNORD100, LIN7B, MIR3176, PGRMC2, SCARNA17, SLC25A1, LOC93622, APRT, ADRA1D,
RANBP6, ATF2, SNRPE, MTREX, GLTPD2, DNAJC19, SAR1A, EVA1A, KDM3A, SLC30A7, CHKB, ZNF561, TTC14, TRIP12, MIR3913-2, NDUFA10, ARHGEF17, SRSF6, AIP, EIF3B, YTHDC1, GPX2, LRP10, ZIM2, ZNF180,
LSMEM2, TIMM29, PPP1CB, MBD5, ZNF503, MDM4, ADAT3, CYC1, RNF170, CEBPE, LDHD, FLNB, MTERF4, ZNF219, MIR4707, DPH5, ARMC7, ADH5, BPHL, SNORD12, WTAP, SMIM26, MRNIP, GPER1, LINC00242,
ANGPTL8, FARSB, ADCY4, SCCPDH, PRXL2C, MIR1248, HDAC2, IGF2-AS, MIB2, MGA, AHI1, VMA22, LOC344967, UQCC2, TBC1D9, DTX4, SCRN1, NR2F1, HSPA9, ANKRD40, KXD1, SNORA71D, ABHD18, SLC66A3, BCDIN3D,
UBE2D3, ELP2, ZNF524, NUTF2, HNRNPF, HILPDA, SS18L1, POP5, SPG11, C20orf144, GMCL1, MAZ, ACO2, ASB16, AAR2, ABHD14B, TARS2, SLC35B1, DMAP1, PHRF1, OGFOD2, TMEM63B, NR1H2, TXNDC17, NR1H3,
WDR81, IFT81, TAPBPL, GTF2B, SEC63, NDUFA12, COBLL1, NDEL1, PHTF1, SLC25A12, H4C4, MIR153-1, MIR483, PRR11, HAX1, POLR1B, MAPKBP1, HCG25, DDX31, MCEE, CYB5B, SNORD30, CTDSPL, SEC14L1, ATG9A,
EIF5A, LZIC, NDUFS4, GSTO1, MST1P2, SLC25A13, PIAS1, GPD1, RAB3D, VTI1A, LAMTOR2, USP37, VEZT, ANAPC1, INO80D, CIAO2A, DCLRE1B, UNC50, CCNT1, HDAC4, KARS1, KLHL11, PDK2, DNAJB9, PTPRU,
GPR108, ZNF284, ADAT2, COA4, AGGF1, PEX3, IFNAR1, CDC42EP1, FBXO11, VPS4A, ECH1, OST4, CASC3, MLLT6, ISG20, COX10, DERL2, ALG11, LOC100129046, DVL2, MAD2L1, ST3GAL6, PSPH, LRRC40, TBC1D22A,
STT3A, SMIM13, RIPOR1, NOP58, NOP14-AS1, PRKAG1, POLR1H, SNORA25, POLR2K, SRCIN1, MMP14, H2AC13, CHCHD5, SNORA55, PIP4P1, SEPTIN7P2, TSEN54, SYS1, TDRD3, CNOT1, LRRC59, ZC3H13, RRAS, NPAT, MIR1224,
LOC730101, SCNM1, SNORD22, CKS1B, HLTF, TBC1D17, FKBP15, TXNDC5, SETD1A, DGUOK, GRAMD2A, KLHL27, EXOSC9, RPL28, TMEM181, HPN, ZNF628, NAA80, INTS12, TM9SF1, EEFSEC, UBE2E3, PSMD7, CCDC167, VDAC2,
MTRF1L, PPRC1, COPS5, INO80B, DDN, AIMP2, BARD1, SNRNP27, YIPF2, QNG1, FAM161B, HSF4, USP7, GIN1, ATXN2, CAVIN2, CCN2, BIRC2, MIR3648-1, PRKAB2, XKR9, SNORD31, KHDC4, PROC, BCL2L1,
ZSWIM7, PCDH1, MCM3, PARP2, SNHG12, EML4, NUF2, MANF, CTSA, INPP5D, MTARC1, KDM5B, USP5, ARID3B, PDCL3, AFF1, IFT70B, SNX21, MCCC2, SEPTIN2, NDE1, ELMOD3, PNP, CFLAR, KRTAP3-1,
MAST2, NFXL1, PTP4A1, PGLS, DDX11, KIF1C, MEF2A, GPHN, BSDC1, SLC39A4, CCDC66, KLLN, H2AC8, NDUFAF3, KPNB1, SANBR, DHX9, XPO5, PTGDR2, MRPS34, ANKRD17, ZNF570, FZD5, SART1, MAP3K8,
HNRNPU, HSCB, PCBD2, MRPL19, PDRG1, GAMT, DTX3L, MICOS10-NBL1, TIMM13, HNRNPLL, LMTK1, SECISBP2

Gene list: MBD4_HepG2_hg19_2
